GOBP_NEGATIVE_REGULATION_OF_PROTEASOMAL_PROTEIN_CATABOLIC_PROCESS
Homo sapiens, MSigDB 2026.2.Hs, GO biological process

negative regulation of proteasomal protein catabolic process

Exact source: GO:1901799

Members (59):
- ALAD (aminolevulinate dehydratase)
- AQP11 (aquaporin 11)
- ARHGAP5-AS1 (ARHGAP5 antisense RNA 1 (head to head))
- BAG5 (BAG cochaperone 5)
- BAG6 (BAG cochaperone 6)
- CAMLG (calcium modulating ligand)
- CBX4 (chromobox 4)
- CCAR2 (cell cycle and apoptosis regulator 2)
- CSNK2A1 (casein kinase 2 alpha 1)
- CSNK2A2 (casein kinase 2 alpha 2)
- CSNK2B (casein kinase 2 beta)
- DDRGK1 (DDRGK domain containing 1)
- EIF3H (eukaryotic translation initiation factor 3 subunit H)
- F8A1 (coagulation factor VIII associated 1)
- F8A2 (coagulation factor VIII associated 2)
- F8A3 (coagulation factor VIII associated 3)
- FBXO32 (F-box protein 32)
- FHIT (fragile histidine triad diadenosine triphosphatase)
- GABARAPL2 (GABA type A receptor associated protein like 2)
- GIPC1 (GIPC PDZ domain containing family member 1)
- HFE (homeostatic iron regulator)
- HSP90AB1 (heat shock protein 90 alpha family class B member 1)
- KAT2A (lysine acetyltransferase 2A)
- KLHL40 (kelch like family member 40)
- LAMP3 (lysosome associated membrane protein 3)
- MAP1A (microtubule associated protein 1A)
- MARCHF7 (membrane associated ring-CH-type finger 7)
- MIR128-1 (microRNA 128-1)
- N4BP1 (NEDD4 binding protein 1)
- NOP53 (NOP53 ribosome biogenesis factor)
- OGT (O-linked N-acetylglucosamine (GlcNAc) transferase)
- OPHN1 (oligophrenin 1)
- PANO1 (proapoptotic nucleolar protein 1)
- PARK7 (Parkinsonism associated deglycase)
- PHF20L1 (PHD finger protein 20 like 1)
- PRKCG (protein kinase C gamma)
- PSME3IP1 (proteasome activator subunit 3 interacting protein 1)
- PSMF1 (proteasome inhibitor subunit 1)
- RPL11 (ribosomal protein L11)
- RYBP (RING1 and YY1 binding protein)
- SGTA (small glutamine rich tetratricopeptide repeat co-chaperone alpha)
- STK33 (serine/threonine kinase 33)
- STYX (serine/threonine/tyrosine interacting protein)
- SVIP (small VCP interacting protein)
- TAF9 (TATA-box binding protein associated factor 9)
- TLK2 (tousled like kinase 2)
- TRIM39 (tripartite motif containing 39)
- TTC36 (tetratricopeptide repeat domain 36)
- UBXN1 (UBX domain protein 1)
- UBXN2A (UBX domain protein 2A)
- UCHL5 (ubiquitin C-terminal hydrolase L5)
- USP14 (ubiquitin specific peptidase 14)
- USP25 (ubiquitin specific peptidase 25)
- USP26 (ubiquitin specific peptidase 26)
- USP38 (ubiquitin specific peptidase 38)
- USP5 (ubiquitin specific peptidase 5)
- USP7 (ubiquitin specific peptidase 7)
- USP9X (ubiquitin specific peptidase 9 X-linked)
- WAC (WW domain containing adaptor with coiled-coil)
